Organism: Homo sapiens
Source: DSigDB
Evidence: kinase inhibitor profiling, Roche panel

Targets (1):
- LTK (leukocyte receptor tyrosine kinase): Ki 12.5893 nM

Compound: Kinome_2665
